Gene list: RFX2 human tf ARCHS4 coexpression
Species: Homo sapiens
Database: Enrichr library ARCHS4 TFs Coexp
Set type: genes whose expression correlates most with the named gene across public RNA-seq samples
Resource: http://amp.pharm.mssm.edu/archs4

Genes (299):
ABCA13, ABHD18, AC005336.5, AC009120.8, AC093107.7, ADH7, AGBL2, AGBL4, AK7, ALDH3A1, ALDH3B1, AMY1C, ANGEL1, ANKRD20A19P, ANKRD20A5P, APOBEC4, ARMC3, BPIFA1, BPIFB1, C11orf16, C11orf97, C1orf87, C2orf81, C7orf57, CABCOCO1,
CACNA1C, CACNG6, CADPS, CAPS, CAPSL, CATIP, CATSPER2, CC2D2A, CCDC13, CCDC146, CCDC157, CCDC17, CCDC170, CCDC180, CCDC187, CCDC190, CCDC33, CCDC40, CCDC60, CCDC78, CD164L2, CD2AP, CDHR3, CDHR4, CETN2,
CFAP100, CFAP126, CFAP141, CFAP157, CFAP184, CFAP221, CFAP263, CFAP276, CFAP43, CFAP44, CFAP45, CFAP46, CFAP52, CFAP53, CFAP57, CFAP61, CFAP65, CFAP69, CFAP70, CFAP73, CFAP74, CFAP77, CFAP90, CFAP91, CFAP92,
CH17-64J14.4, CHORDC1, CHST9, CIBAR2, CIMAP1B, CIMAP3, CIMIP1, CIMIP2B, CLIC6, CLXN, CNGA4, CR392000.1, CRACDL, CROCC2, CTC-281F24.3, CXCL17, CYP2F1, CYP4B1, DCDC2B, DLEC1, DNAAF1, DNAAF3, DNAAF8, DNAH10, DNAH12,
DNAH2, DNAH3, DNAH5, DNAH6, DNAH7, DNAH9, DNAI1, DNAI2, DNAJB13, DNALI1, DRC1, DRC12, DRC3, DRC7, DRC8, DTHD1, DUSP18, DYNLRB2, ECRG4, ECT2L, EFCAB12, EFCAB6, EFHB, EFHC1, ERICH3,
FAM174A, FAM180B, FAM216B, FAM81B, FANK1, FBXO33, FBXO36, FHAD1, FOXJ1, FOXL2NB, GAS2L2, GLULP4, GORAB, GPRASP3, GRAMD1C, HFM1, HOATZ, HYDIN, IFT172, IGLV5-52, ILDR1, KATNIP, KCNC4, KCNK16, KIAA2012,
KIF19, KIF6, LACTB2, LDHAL6CP, LDLRAD1, LHFPL5, LINC02898, LOC102723475, LRRC10B, LRRC23, LRRC43, LRRC46, LRRC56, LRRC71, LRRC74B, MAP3K19, MAPK15, MARCHF10, MORN3, MORN5, MS4A8, MSMB, MTND4P30, MUC4, MYCBPAP,
MYEF2, NACAP5, NAPG, NEK5, NGLY1, NIPAL3, NPHP1, NSUN7, NWD1, ODAD1, ODAD2, ODAD3, ODAD4, OR7D2, PAX4, PEAK1, PER3, PIERCE1, PLEKHG7, PLEKHS1, PPFIBP2, PPIAL4F, PPIL6, PRPF39, PRR29,
RAB36, RABL2A, RABL2B, RETREG3, RGPD6, RIBC1, RNF115, ROPN1L, RP1-164F3.8, RP1-21O18.3, RP11-111F5.5, RP11-116B19.2, RP11-173G21.1, RP11-208P4.1, RP11-231P20.2, RP11-274B21.3, RP11-307A17.2, RP11-3K24.1, RP11-467J12.4, RP11-5P22.1, RP11-64C12.3, RP11-74D7.1, RP11-89K11.1, RP11-96J15.2, RP4-791C19.1,
RPL5P26, RPL7AP6, RPS15AP6, RSPH1, RSPH10B, RSPH10B2, RSPH4A, RUNDC1, SAXO2, SAXO4, SCGB1A1, SEC14L3, SEMA3E, SH3YL1, SLC15A2, SLC22A4, SLC44A4, SMIM7, SNTN, SPAG17, SPAG6, SPAG8, SPATA17, SPATA18, SPEF1,
SPEF2, SRP54-AS1, SST, ST3GAL5, STK33, STOML3, SUN1, TAPBP, TCERG1, TCTN2, TEKT1, TEKT4, TEX35, THAP9, THNSL2, TIPE1, TM7SF3, TMED6, TMEM190, TMEM231, TMEM232, TOGARAM2, TPPP3, TSGA10, TSPAN1,
TSPAN19, TTC16, TTC21A, TTC29, TTC39A, TTLL10, TTLL9, TUBA4B, UBXN10, UGT2A1, VWA3B, VWA7, WDR38, WDR97, WFDC2, WFDC6, WNT9A, YTHDC1, ZBBX, ZBTB37, ZMYND10, ZNF292, ZNF440, ZNF546
